Disease: autosomal dominant distal hereditary motor neuronopathy 5
Species: Saccharomyces cerevisiae S288C
Database: Alliance of Genome Resources disease annotations
Description: An autosomal dominant distal hereditary motor neuronopathy that is characterized by onset of distal muscle weakness and atrophy predominantly affecting the upper limbs in the first few decades of life and that has material basis in heterozygous mutation in the GARS gene on chromosome 7p14.
Identifier: DOID:0111203
Synonyms: DHMN5; DHMN5A; DHMN-V; DHMN VA; distal hereditary motor neuronopathy, Harding type VA; distal hereditary motor neuronopathy type 5
Parent terms: is a autosomal dominant distal hereditary motor neuronopathy
Evidence codes: IEA electronic annotation

Associated genes (2):
- GRS1 (glycine--tRNA ligase): implicated via orthology, IEA based on GARS1 (Hsa)
- GRS2 (putative glycine--tRNA ligase): implicated via orthology, IEA based on GARS1 (Hsa)
